TLX3
Homo sapiens, miEAA, miRTarBase mature

microRNAs (12):
hsa-miR-1323, hsa-miR-186-5p, hsa-miR-26b-5p, hsa-miR-3133, hsa-miR-335-5p, hsa-miR-4263, hsa-miR-4509, hsa-miR-4744, hsa-miR-4799-5p, hsa-miR-548o-3p, hsa-miR-5582-3p, hsa-miR-576-5p
